VWA7 (Homo sapiens): relations recorded in MSigDB transcription factor motif sets

VWA7 has its expression controlled by AR; BACH1; CDX2; ETS1; HNF1A; JUN; LEF1; PPARA; SP1; VSX1; ZEB1.